Organism: Homo sapiens
Source: PANTHER Pathway, Enrichment Map gene sets

Genes (37):
- CHUK (component of inhibitor of nuclear factor kappa B kinase complex)
- ECSIT (ECSIT signaling integrator)
- ELK1 (ETS transcription factor ELK1)
- IKBKB (inhibitor of nuclear factor kappa B kinase subunit beta)
- IKBKE (inhibitor of nuclear factor kappa B kinase subunit epsilon)
- IRAK1 (interleukin 1 receptor associated kinase 1)
- IRAK4 (interleukin 1 receptor associated kinase 4)
- IRF3 (interferon regulatory factor 3)
- JUN (Jun proto-oncogene, AP-1 transcription factor subunit)
- MAP2K1 (mitogen-activated protein kinase kinase 1)
- MAP2K2 (mitogen-activated protein kinase kinase 2)
- MAP2K3 (mitogen-activated protein kinase kinase 3)
- MAP3K7 (mitogen-activated protein kinase kinase kinase 7)
- MAP3K8 (mitogen-activated protein kinase kinase kinase 8)
- MAPK14 (mitogen-activated protein kinase 14)
- MAPK3 (mitogen-activated protein kinase 3)
- MAPK8 (mitogen-activated protein kinase 8)
- MAPK9 (mitogen-activated protein kinase 9)
- MYD88 (MYD88 innate immune signal transduction adaptor)
- NFKBIA (NFKB inhibitor alpha)
- NFKBIE (NFKB inhibitor epsilon)
- TAB1 (TGF-beta activated kinase 1 (MAP3K7) binding protein 1)
- TANK (TRAF family member associated NFKB activator)
- TBK1 (TANK binding kinase 1)
- TICAM1 (TIR domain containing adaptor molecule 1)
- TICAM2 (TIR domain containing adaptor molecule 2)
- TIRAP (TIR domain containing adaptor protein)
- TLR10 (toll like receptor 10)
- TLR2 (toll like receptor 2)
- TLR3 (toll like receptor 3)
- TLR4 (toll like receptor 4)
- TLR6 (toll like receptor 6)
- TLR7 (toll like receptor 7)
- TLR8 (toll like receptor 8)
- TLR9 (toll like receptor 9)
- TOLLIP (toll interacting protein)
- TRAF6 (TNF receptor associated factor 6)

Pathway: Toll receptor signaling pathway
Identifier: P00054
